GO term: positive regulation of odontogenesis
Species: Homo sapiens
Database: Gene Ontology annotations
Description: Any process that activates or increases the frequency, rate or extent of the formation and development of a tooth or teeth.
Identifier: GO:0042482
Synonyms: positive regulation of tooth development; up regulation of odontogenesis; up-regulation of odontogenesis; upregulation of odontogenesis
Parent terms: is a regulation of odontogenesis; is a positive regulation of animal organ morphogenesis
Regulates: positively regulates odontogenesis
Aspect: biological process
Evidence codes: IDA direct assay; IEA electronic annotation; ISS sequence or structural similarity

Genes annotated directly (4):
- BMP2 (bone morphogenetic protein 2): involved in, ISS
- MSX1 (msh homeobox 1): involved in, ISS; IEA
- CD34 (CD34 molecule): involved in, IDA PMID:12939361
- EDN1 (endothelin 1): involved in, IEA
